SALL1 (spalt like transcription factor 1)
Homo sapiens, ChEA3 tissue library, other lower GI

Content: genes co-expressed with the factor in samples of this tissue

Co-expressed genes (300):
ZNF516, ZNF185, HOXA11, GDF7, STK36, SLC7A1, TSHZ3, CELSR1, RNF144A, WT1, CHST3, GREB1, STT3A, TMEM132C, MOXD1, STX18, TLE1, AADAT, FOXL2NB, PTK7, ANXA5, SEC14L1, ZNF589, TMEM268, TBC1D16,
ABCC5, HOXD10, TRIM22, SLC39A6, PLPPR4, LEF1, GDF11, TTC8, SERPINA5, FAP, DUSP14, MAP3K12, TPBG, JAZF1, OGFOD1, SHISA6, STIM1, HERPUD1, BTG3, PRRX1, ADH5, RNF150, SLFN11, ATXN1, EYA2,
SMAD9, FAM86MP, RCN1, SUFU, COL7A1, MAGEC3, SDK1, LONRF2, GOLGA8A, VLDLR, MCC, PLOD1, UNC5B, SULF2, BAG5, DLG5, HOXA9, TMEM132B, HEXIM1, MCCC2, PPP2R2C, ZNF532, ARHGAP20, MSX2, ESR1,
BNIP3L, LCNL1, NR2F2, FBXO21, CDC16, PEA15, NPR2, SYT2, SLAIN1, TCF12, SQLE, ATXN10, ZNF436, SNCAIP, WDR82, GABBR1, FAM120C, IGKV2OR2-10, DZIP1, ALDH1A2, SEMA5A, QSOX2, BBS2, STRADA, PRCP,
UBFD1, MXRA7, FZD6, CACNA1G, AC073465.1, TMCC1, PYROXD2, SNAI2, SH3YL1, MRPL3, APCDD1, ARHGAP21, P4HA1, GPR173, KCNK13, TRIM5, TSPAN5, GATA2, TBL1X, CTNNA2, AFF3, TMEM39A, TFCP2L1, IL20RA, ADGRG2,
ZNF251, PAM, NRP1, ZNF275, SDC2, HPRT1, PKD1L2, FECH, OPRK1, VTCN1, SOX17, PHC1, AR, SLC15A2, UBE2E3, AL513122.1, SPIN1, MAN2B2, BASP1, INTS3, ANKRD34C, NUS1P2, ATXN1L, VANGL1, MYOF,
LAMA2, WDR19, ELOVL5, URB1, XXBAC-B562F10.11, PIAS3, SLF2, PABPC1L, STEAP4, KAT6B, TBX3, TSLIG3A, PHLDB1, DCBLD2, AL355480.3, TMSB4X, NALF1, GLIS3, PLEKHG4B, ACSM3, ARSG, NT5E, TFPI2, HLA-DOB, AP3M1,
MAGED1, RBM24, POC1B, TAP2, PSAT1, ENTREP1, RAD54B, PPHLN1, NIPSNAP2, PLEKHH2, SUDS3, ZDHHC16, PRICKLE2, ACSL3, CNOT11, PPA1, APOL4, ARSH, ANO4, NTN5, RP11-488L18.6, PTCH1, P4HA2, UBE2Z, TSPYL2,
BACE1, CALML6, LIMS1, SYNGAP1, CTD-2561J22.3, DCPH1, TFAP2C, PAMR1, GLT8D1, KIAA1549, TPST1, WDR27, SFRP4, FADS2, TULP3, GGTA1P, ARMCX2, TMEM101, PRKX, DDX5, RP11-347C18.4, PIK3R3, EDA2R, TXNRD3, CLCC1,
NFATC4, EDNRA, CDK2AP1, SOX5, DHX40, C9orf152, DYRK3, HNRNPR, KIF26B, SLC16A6, PRKD1, DCBLD1, RORB, PHTF1, NIPAL2, NDEL1, SLFN5, NXNL1, AC009336.19, LPIN1, GOLGA6L9, MICU3, PLCB1, IGF1R, UBE2CP2,
POGZ, PDGFRB, LAPTM4A, SPEF2, LAMA1, IDH1, MIMS2, LRP4, MATCAP1, DROSHA, WFS1, TMEM260, AC006116.13, RSRP1, PCDHGA9, TBC1D4, RP11-735A19.3, VIM, BMPR1B, RP11-792A8.3, SULT1C5P, TAF15, MARF1, ARL6IP5, RP11-344N17.15,
WIPI1, GREB1L, FNBP4, USP32P3, PIP4K2B, RP13-685P2.7, SUPT20H, HOMER2, ACSS3, METAP1, NDP, AC136352.3, HGSNAT, TRAK1, LUC7L, WNT5A, TEAD1, RIC8B, SLC25A29, WHRN, PPM1H, LONRF1, WDR77, EPHA5, UBE2H
